Organism: Dictyostelium discoideum
Source: Gene Ontology annotations
Aspect: cellular component
Evidence codes: EXP inferred from experiment; IBA biological aspect of ancestor; IDA direct assay; IEA electronic annotation

Genes annotated directly (4):
- clc (clathrin light chain): located in, EXP PMID:16734666; IEA
- iplA (Ca2+ channel): is active in, IBA | located in, IDA PMID:22375061
- lmpB (hypothetical protein): part of, IDA PMID:11489884
- lmpC (hypothetical protein): part of, IDA PMID:11489884

Genes annotated directly: located in, IEA (19):
- ykt6 (longin domain-containing protein)
- nsfA (N-ethylmaleimide-sensitive fusion protein)
- snpA (soluble NSF attachment protein alpha isoform)
- chcA (clathrin heavy chain)
- DDB_G0269942 (hypothetical protein)
- DDB_G0289909 (hypothetical protein)
- atg9 (autophagy protein 9)
- alxA (ALG-2 interacting protein X)
- DDB_G0292610 (hypothetical protein)
- DDB_G0279059 (mannose-6-phosphate receptor domain-containing protein)
- snpC (soluble NSF attachment protein gamma isoform)
- vps32 (SNF7 family protein)
- empA (hypothetical protein)
- kif1 (kinesin family member 1)
- DDB_G0293712 (longin domain-containing protein)
- empB (hypothetical protein)
- vatM (vacuolar ATPase transmembrane subunit)
- DDB_G0288405 (RabGAP/TBC domain-containing protein)
- vatB (vacuolar H+ ATPase B subunit)

Further genes annotated to more specific terms (182):
arcD vps60 DDB_G0279649 ap1g1 p80 copE DDB_G0288569 rab11A tstD arcC DDB_G0268452 DDB_G0283355 rab14 abcG2 arcA DDB_G0281235 DDB_G0268424 nramp1 sec31 DDB_G0283087 DDB_G0286707 patA atg6A vps29 D2
mgp1 nxnA DDB_G0285901 sec24 DDB_G0267948 DDB_G0277133 DDB_G0285365 dhcA tmem50 DDB_G0276395 vamp7A arcE ap1b1 wdr91 DDB_G0288323 sec24l vatD-2 cryS lvsA syn8A ap2a1-1 apm3 epnA cpnA gxcDD
DDB_G0285711 vatC DDB_G0289571 drkC apm2 vti1A DDB_G0279183 arcB DDB_G0289233 copB spiA tipC sarA rab7A vps22 DDB_G0271044 p2xC vps16 tsg101 vps2B cybA vatP DDB_G0289833 gol vps25
copA ap2s1 pcp vps35 rpkA DDB_G0293284 DDB_G0275301 dymA comA DDB_G0286735 DDB_G0275765 wimA wasA arpC DDB_G0270284 vps13A DDB_G0281891 cap vps13B DDB_G0282233 vps13F vps13D yipf1 DDB_G0268702 copB2
dicA vatF rab2A vps28 phg2 DDB_G0287325 apm1 fcsA vatE DDB_G0280921 DDB_G0291344 rab5A copG vwkA vamp7B vps24 DDB_G0275337 Dd5P4 vta1 vps13E sybB sarB vatH DDB_G0274805 DDB_G0292878
ap3b-1 sec23 sec13 DDB_G0285555 ap3b-2 DDB_G0277971 dnajc13 DDB_G0283271 vps20 ap3s1 vps37 racG DDB_G0275815 p2xB p2xA myoJ arpB vps4 vti1B vacA amtB rabS DDB_G0275331 myoB syn7A
vps45 copZ1 DDB_G0293086 DDB_G0276969 rab8A DDB_G0270238 vps46 vps36 ap3d1 ap1s1 pip5k3 p2xD sybA DDB_G0282209 ap1s2 p2xE vatD-1 amtA atg6B amtC phgA DDB_G0272999 DDB_G0280955 cpras1 vps55
ap2a1-2 DDB_G0276221 vps5 vps2A litaf DDB_G0292396 vacB

GO term: cytoplasmic vesicle membrane
The lipid bilayer surrounding a cytoplasmic vesicle.
Identifier: GO:0030659
Parent terms: is a vesicle membrane; part of cytoplasmic vesicle
Child terms with annotated genes: endosome membrane (83); transport vesicle membrane (31); Golgi-associated vesicle membrane (20); coated vesicle membrane (45); endocytic vesicle membrane (49); contractile vacuolar membrane (35); esterosome membrane (6)
